# regulation of MAPK cascade

Organism: Canis lupus familiaris
Source: Gene Ontology annotations
Aspect: biological process
Further genes annotated only to more specific terms: 335
Evidence codes: IBA biological aspect of ancestor; IEA electronic annotation; ISS sequence or structural similarity

Any process that modulates the frequency, rate or extent of signal transduction mediated by the MAP kinase (MAPK) cascade.

Genes annotated directly (2):
- CSF1R (colony stimulating factor 1 receptor): involved in, IBA; IEA
- MYOC (myocilin): involved in, ISS; IEA

Genes annotated directly: involved in, IEA (14):
- HRH4 (histamine receptor H4)
- SHOC2 (SHOC2 leucine rich repeat scaffold protein)
- KDR (kinase insert domain receptor)
- TAB1 (TGF-beta activated kinase 1 (MAP3K7) binding protein 1)
- PHLPP1 (PH domain and leucine rich repeat protein phosphatase 1)
- BMP4 (bone morphogenetic protein 4)
- NPFFR2 (neuropeptide FF receptor 2)
- ATP6AP2 (ATPase H+ transporting accessory protein 2)
- VRK2 (VRK serine/threonine kinase 2)
- LBH (LBH regulator of WNT signaling pathway)
- FLT4 (fms related receptor tyrosine kinase 4)
- REN (renin)
- TAB2 (TGF-beta activated kinase 1 (MAP3K7) binding protein 2)
- TRAF2 (TNF receptor associated factor 2)

Genes annotated directly: involved in, IBA (9):
- A0A8I3PNN9
- GRAP (GRB2 related adaptor protein)
- GRAP2 (GRB2 related adaptor protein 2)
- MAP4K4 (mitogen-activated protein kinase kinase kinase kinase 4)
- PAK5 (p21 (RAC1) activated kinase 5)
- PAK6 (p21 (RAC1) activated kinase 6)
- STK3 (serine/threonine kinase 3)
- STK40 (serine/threonine kinase 40)
- TAOK2 (TAO kinase 2)

Identifier: GO:0043408
Synonyms: regulation of MAP kinase cascade; regulation of MAP kinase kinase kinase cascade; regulation of MAPKKK cascade; regulation of mitogen activated protein kinase cascade; regulation of mitogen activated protein kinase kinase kinase cascade; regulation of mitogen-activated protein kinase cascade
Parent terms: is a regulation of intracellular signal transduction
Regulates: regulates MAPK cascade
Child terms with annotated genes: regulation of stress-activated MAPK cascade (16); negative regulation of MAPK cascade (81); positive regulation of MAPK cascade (243); regulation of JNK cascade (83); regulation of ERK1 and ERK2 cascade (148); regulation of ERK5 cascade (2); regulation of p38MAPK cascade (23)
